Organism: Rattus norvegicus
Source: miEAA, GO Annotations indirect mature

microRNAs (6):
- rno-miR-1-3p
- rno-miR-16-5p
- rno-miR-29a-3p
- rno-miR-34a-3p
- rno-miR-34a-5p
- rno-miR-98-5p

microRNA set: cellular response to follicle-stimulating hormone stimulus (GO:0071372)
